Cell type: Fibroblast, Stomach, Gastric Cancer
Species: Mus musculus
Database: CellMarker 2.0
Cell Ontology: CL:0000057
Papers: Modelling hereditary diffuse gastric cancer initiation using transgenic mouse-derived gastric organoids and single-cell sequencing. The Journal of pathology 2021 (PMID 33797756)
Tissue: Stomach
Condition: Gastric Cancer

Marker genes (1):
- Bgn (biglycan): experiment (PMID 33797756)
